Organism: Rattus norvegicus
Source: Rat Genome Database disease ontology annotations
Evidence codes: ISO sequence orthology

Genes annotated directly (1):
- Gpx1 (glutathione peroxidase 1): ISO from CTD; ISO from OMIM

Disease: Glutathione Peroxidase Deficiency, Hemolytic Anemia possibly due to
Identifier: DOID:9003298
Synonyms: Glutathione Peroxidase Deficiency; GPXD
Parent terms: is a hemolytic anemia
